Organism: Homo sapiens
Source: Enrichr library PFOCR Pathways 2023
Set type: genes read from a pathway figure of a published paper
Resource: https://pfocr.wikipathways.org/

Genes (51):
- ALK (ALK receptor tyrosine kinase)
- APC (APC regulator of Wnt signaling pathway)
- ARC (activity regulated cytoskeleton associated protein)
- ARHGAP32 (Rho GTPase activating protein 32)
- ATF2 (activating transcription factor 2)
- CBL (Cbl proto-oncogene)
- CBLB (Cbl proto-oncogene B)
- CER1 (cerberus 1, DAN family BMP antagonist)
- DGKZ (diacylglycerol kinase zeta)
- DTNB (dystrobrevin beta)
- DYRK1A (dual specificity tyrosine phosphorylation regulated kinase 1A)
- EIF4G1 (eukaryotic translation initiation factor 4 gamma 1)
- EP300 (EP300 lysine acetyltransferase)
- FLT3 (fms related receptor tyrosine kinase 3)
- FRS2 (fibroblast growth factor receptor substrate 2)
- GAB1 (GRB2 associated binding protein 1)
- GAB2 (GRB2 associated binding protein 2)
- GNAS (GNAS complex locus)
- IRS1 (insulin receptor substrate 1)
- JUN (Jun proto-oncogene, AP-1 transcription factor subunit)
- KLF16 (KLF transcription factor 16)
- MAPT (microtubule associated protein tau)
- MGMT (O-6-methylguanine-DNA methyltransferase)
- MLLT1 (MLLT1 super elongation complex subunit)
- NTF4 (neurotrophin 4)
- PAK4 (p21 (RAC1) activated kinase 4)
- PCM1 (pericentriolar material 1)
- PLCB1 (phospholipase C beta 1)
- PLCB2 (phospholipase C beta 2)
- PPP1CA (protein phosphatase 1 catalytic subunit alpha)
- PRKCA (protein kinase C alpha)
- PTPN6 (protein tyrosine phosphatase non-receptor type 6)
- RNF111 (ring finger protein 111)
- SH2B1 (SH2B adaptor protein 1)
- SHC1 (SHC adaptor protein 1)
- SHC3 (SHC adaptor protein 3)
- SKI (SKI proto-oncogene)
- SMAD1 (SMAD family member 1)
- SMAD2 (SMAD family member 2)
- SMAD3 (SMAD family member 3)
- SMAD4 (SMAD family member 4)
- SMO (smoothened, frizzled class receptor)
- SRC (SRC proto-oncogene, non-receptor tyrosine kinase)
- STK11 (serine/threonine kinase 11)
- TAF12 (TATA-box binding protein associated factor 12)
- TEAD2 (TEA domain transcription factor 2)
- TFE3 (transcription factor binding to IGHM enhancer 3)
- TNKS (tankyrase)
- TNKS2 (tankyrase 2)
- VAV1 (vav guanine nucleotide exchange factor 1)
- YAP1 (Yes1 associated transcriptional regulator)

Set: PMC6801420 F5
Study: PMC6801420
